Organism: Mus musculus
Source: miEAA, miRTarBase mature

microRNAs (27):
mmu-miR-7b-5p mmu-miR-709 mmu-miR-301b-3p mmu-miR-706 mmu-miR-324-3p mmu-miR-17-5p mmu-miR-665-3p mmu-miR-5135 mmu-miR-298-5p mmu-miR-3082-5p mmu-miR-331-3p mmu-miR-139-5p mmu-miR-490-3p mmu-miR-425-5p mmu-miR-3089-5p mmu-miR-759 mmu-miR-1199-5p mmu-miR-340-5p mmu-miR-362-5p mmu-miR-136-5p mmu-miR-15a-5p mmu-miR-804 mmu-miR-5119 mmu-miR-5134-5p mmu-miR-873a-5p
mmu-miR-1195 mmu-miR-223-3p

microRNA set: Tmx4
